Transcription factor: ZNF19 (zinc finger protein 19)
Species: Homo sapiens
Database: ChEA3 tissue library, endocrine glands
Content: genes co-expressed with the factor in samples of this tissue

Co-expressed genes (300):
USP9YP4, BCL7A, RP13-198D9.4, AC098614.2, MPP4, BSND, FMO3, RP11-211N8.3, IGHVII-44-3, IFI35, HMGN2P27, CTRC, NPC1L1, RP11-272G22.2, MTCO2P15, RP11-277B15.1, AC008264.4, RP11-409K15.1, RP11-972K6.1, TUBB7P, PTTG2, RP11-555K12.2, RP11-820K3.2, RP11-509M23.1, SHISAL2A,
CDC20P1, TUBBP10, RGPD4, ERP29P1, RPL21P28, RP11-570P14.1, DAZAP2P1, KCTD21, WDR12, SLC17A8, RPS2P35, RPSAP17, RPL29P33, HEMK2, CDK4P1, FGGY, RP11-79P5.3, RP4-673D20.3, THOC5, RP11-196I18.3, ZNF382, PPIL6, CRYBB2, RPL21P33, RPL5P6,
RPS2P52, OSR2, RPL21P131, LRRC74BNL, PMS2P5, C2orf80, AC090804.1, CCDC28B, ASPSCR1, HOXA7, DEPDC5, TMEM130, ONECUT1, DNAJC18, RP11-313P13.4, CCDC200, AKR1D1, NSUN7, LRFN1, CHCHD5, CTD-2192J16.24, SDR42E1, TIRAP, EEF1A1P42, RMI2,
OTX1, AC243587.1, HMGN2P5, PATE4, MTCO3P21, RP11-777J24.1, TRMT61B, AL354828.2, DSTNP2, HNRNPCP4, RP5-1000K24.2, RRP7A, GPR26, RPL31P7, EXOSC3P1, CHCHD6, PRELID2, YBEY, NDUFS8, PDP2, PODNL1, FAM153CP, MRPL50P2, CCDC34, OR1AB1P,
BANP, CDC20, BLOC1S4, RP11-180P8.5, RP11-6K23.1, ANKUB1, CUL7, PCDHA5, PCBD2, SPN, AC079753.4, RPUSD2, TMEM217, RP11-104D3.2, CDT1, CNGA1, LANCL3, CTD-2583A14.9, EEF1A1P10, MPST, EEF1A1P12, INTS12, HMGN2P4, FBXO48, RP11-864G5.1,
TPSB2, GTSE1, CTNNBIP1, CYP2B6, ZNF583, PEAK3, C5AR2, EEF1B2P3, BCL2L14, C2orf92, TMEM132B, SPMIP5, HERC2P5, DOCK8-AS1, PLA2G4D, HERC2P8, MGC2752, ZNF749, TST, AP003068.18, NME4, CLUL1, CFAP418, IMPG2, HMGN2,
GLI4, UQCC3, RP11-597G23.1, DMBX1, GAP43, ATCAY, ZNF773, TIGD5, ZNF114, VSX1, SPDYA, KLHL6, BRF2, SPIN4, PCDHA9, MIGA2, ZNF556, ACTR3C, AC068044.1, RP11-515E23.1, ARMC9, ZNF843, FAM153A, SLC25A34, KRT15,
MTATP8P1, HSPE1P10, ZNF850, CTD-2369P2.12, DDX56, UPK3B, GRM6, FNDC10, ZNF432, FAM227A, RP11-166B2.1, PEX11B, RFC2, FAU, TCF23, ST20-MTHFS, CTD-2547L16.3, CHMP4C, THNSL1, BUB3, XKR4, DPF2, RPL36AP26, HSPE1P11, TPCN2,
ZNF320, PUS10, TRIM6, COPS7A, RPS7P15, DNAH9, APOH, CCDC198, RPS2P46, SLCO1A2, BSCL2, ALKBH6, EXOSC3, NDE1, AC156455.2, MSI1, METTL16, NUDT15, RP11-209M4.1, CRYBB2P1, HDHD3, TRIM52, MS4A10, APIP, CDHR4,
ZNF69, AC009060.2, COA8, PCDHB13, DHX57, SHQ1, RPS2P4, ARL5C, CCDC150, CFAP92, MLKL, RGMA, FAM110D, LTO1, RAD9B, CCL5, LRRD1, MMACHC, IHO1, CEP89, DTD2, ZNF326, RP11-229P13.2, GABPB2, HSPA9P1,
RPL7AP31, RASGRP3, PSMG4, ZBTB45, RP11-98F19.1, RP11-231P20.2, RP11-544A12.5, OR7E156P, OTUB2, RPS23P8, CLNK, COLEC12, CCDC196, KRT126P, VN1R64P, LSM11, RPL3P2, EEF1A1P38, RP11-364L4.1, ZNF397, GPT2, RP11-346I3.2, GU182352.1, ZNF816, ABCB9,
FAM221A, CTB-159G17.3, RP11-23J9.3, RP4-710L4.2, RP11-44F14.1, AP5S1, OR7E106P, RPSAP49, MTHFS, BRWD1P2, MTND4P30, SLAMF6P1, AC114783.1, AC079199.2, IGHVII-30-43, CTC-312O10.2, NCOR1P3, AC010970.2, VN1R32P, ITK, A1BG, AC005042.3, LSP1P3, PRAMEF31P, PEBP1P2
